# nuclear chromosome

Organism: Drosophila melanogaster
Source: Gene Ontology annotations
Aspect: cellular component
Evidence codes: IBA biological aspect of ancestor; IDA direct assay; IEA electronic annotation; ISS sequence or structural similarity; NAS non-traceable author statement

A chromosome that encodes the nuclear genome and is found in the nucleus of a eukaryotic cell during the cell cycle phases when the nucleus is intact.

Genes annotated directly (51):
- Acf (ATP-dependent chromatin assembly factor large subunit): is active in, IBA
- Cdk12 (Cyclin-dependent kinase 12): located in, IDA PMID:20952539
- Dlip3 (Dorsal interacting protein 3): located in, IDA PMID:18538389
- elB (elbow B): located in, IDA PMID:24172131
- His4:CG31611 (histone H4): located in, IDA PMID:25501352
- His4:CG33869 (histone H4): located in, IDA PMID:25501352
- His4:CG33871 (histone H4): located in, IDA PMID:25501352
- His4:CG33873 (histone H4): located in, IDA PMID:25501352
- His4:CG33875 (histone H4): located in, IDA PMID:25501352
- His4:CG33877 (histone H4): located in, IDA PMID:25501352
- His4:CG33879 (histone H4): located in, IDA PMID:25501352
- His4:CG33881 (histone H4): located in, IDA PMID:25501352
- His4:CG33883 (histone H4): located in, IDA PMID:25501352
- His4:CG33885 (histone H4): located in, IDA PMID:25501352
- His4:CG33887 (histone H4): located in, IDA PMID:25501352
- His4:CG33889 (histone H4): located in, IDA PMID:25501352
- His4:CG33891 (histone H4): located in, IDA PMID:25501352
- His4:CG33893 (histone H4): located in, IDA PMID:25501352
- His4:CG33895 (histone H4): located in, IDA PMID:25501352
- His4:CG33897 (histone H4): located in, IDA PMID:25501352
- His4:CG33899 (histone H4): located in, IDA PMID:25501352
- His4:CG33901 (histone H4): located in, IDA PMID:25501352
- His4:CG33903 (histone H4): located in, IDA PMID:25501352
- His4:CG33905 (histone H4): located in, IDA PMID:25501352
- His4:CG33907 (histone H4): located in, IDA PMID:25501352
- His4:CG33909 (histone H4): located in, IDA PMID:25501352
- His4r (Histone H4 replacement): located in, IDA PMID:25501352
- JIL-1 (JIL-1 kinase): located in, IDA PMID:10445035; IDA PMID:25501352
- Kah (Kahuli): located in, IDA PMID:24172131
- mamo (maternal gene required for meiosis): located in, IDA PMID:24172131
- mei-W68 (meiotic W68): is active in, IBA
- mle (maleless): located in, IDA PMID:25501352; NAS PMID:25934013
- mof (males absent on the first): located in, IDA PMID:25501352; NAS PMID:25934013
- msl-1 (male-specific lethal 1): located in, IDA PMID:25501352; NAS PMID:25934013
- msl-2 (male-specific lethal 2): located in, IDA PMID:25501352; NAS PMID:25934013
- msl-3 (male-specific lethal 3): located in, IDA PMID:25501352; NAS PMID:25934013
- NSD (Nuclear receptor binding SET domain protein): is active in, ISS
- RpL11 (Ribosomal protein L11): colocalizes with, IDA PMID:23638349
- RpL32 (Ribosomal protein L32): colocalizes with, IDA PMID:23638349
- RpL36 (Ribosomal protein L36): colocalizes with, IDA PMID:23638349
- RpL41 (Ribosomal protein L41): colocalizes with, IDA PMID:23638349
- RpL8 (Ribosomal protein L8): colocalizes with, IDA PMID:23638349
- RpS11 (Ribosomal protein S11): colocalizes with, IDA PMID:23638349
- RpS13 (Ribosomal protein S13): colocalizes with, IDA PMID:23638349
- RpS15 (Ribosomal protein S15): colocalizes with, IDA PMID:23638349
- RpS18 (Ribosomal protein S18): colocalizes with, IDA PMID:23638349
- RpS2 (Ribosomal protein S2): colocalizes with, IDA PMID:23638349
- RpS5a (Ribosomal protein S5a): colocalizes with, IDA PMID:23638349
- RpS9 (Ribosomal protein S9): colocalizes with, IDA PMID:23638349
- Snr1 (Snf5-related 1): located in, IEA
- thoc5 (thoc5): colocalizes with, IDA PMID:21828100

Complexes and other annotated entities (1):
- Male specific lethal complex: located in, NAS PMID:25934013

Further genes annotated to more specific terms (112):
- rad50 (rad50)
- Bap55 (Brahma associated protein 55kD)
- YL-1 (YL-1)
- c(2)M (crossover suppressor on 2 of Manheim)
- cona (corona)
- Mcm3 (Minichromosome maintenance 3)
- CG32202 (uncharacterized protein)
- Mcm7 (Minichromosome maintenance 7)
- lolal (lola like)
- Orc4 (Origin recognition complex subunit 4)
- Orc5 (Origin recognition complex subunit 5)
- htk (hat-trick)
- CG7379 (uncharacterized protein)
- sls (sallimus)
- MRG15 (MORF-related gene 15)
- RPA2 (Replication protein A2)
- CG11970 (uncharacterized protein)
- Brms1 (BRMS1 transcriptional repressor)
- Rad1 (Radiation insensitive 1)
- PolA1 (DNA polymerase alpha subunit 1)
- glu (gluon)
- DMAP1 (DNA methyltransferase 1 associated protein 1)
- barr (barren)
- pho (pleiohomeotic)
- mod(mdg4) (modifier of mdg4)
- PolE1 (DNA polymerase epsilon subunit 1)
- Brd8 (Bromodomain containing 8)
- Sin3A (Sin3A)
- rept (reptin)
- Chrac-14 (Chromatin accessibility complex 14kD protein)
- PolD2 (DNA polymerase delta subunit 2)
- Rcd5 (Reduction in Cnn dots 5)
- MrgBP (MRG/MORF4L binding protein)
- Marcal1 (Marcal1)
- Caf1-55 (Chromatin assembly factor 1, p55 subunit)
- CG10395 (uncharacterized protein)
- Mcm5 (Minichromosome maintenance 5)
- Arp6 (Actin-related protein 6)
- mus312 (mutagen-sensitive 312)
- upSET (upSET)
- Orc3 (Origin recognition complex subunit 3)
- SuUR (Suppressor of Under-Replication)
- Psf2 (Partner of Sld Five 2)
- dpa (disc proliferation abnormal)
- mus81 (mus81)
- Hcf (Host cell factor)
- Prim2 (DNA primase subunit 2)
- Cap-H2 (Chromosome associated protein H2)
- CG31917 (uncharacterized protein)
- SA2 (Stromalin 2)
- Psf3 (Partner of Sld Five 3)
- PolE2 (DNA polymerase epsilon subunit 2)
- nenya (nenya)
- CG44774 (uncharacterized protein)
- Mat89Ba (Maternal transcript 89Ba)
- CG3815 (uncharacterized protein)
- Gas41 (Gas41)
- SMC2 (Structural maintenance of chromosomes 2)
- Mcm10 (Minichromosome maintenance 10)
- PolD1 (DNA polymerase delta subunit 1)
- CG15356 (uncharacterized protein)
- PolD3 (DNA polymerase delta subunit 3)
- pont (pontin)
- Prim1 (DNA primase subunit 1)
- PolE4 (DNA polymerase epsilon subunit 4)
- corolla (corolla)
- tim (timeless)
- CG18004 (uncharacterized protein)
- Mcm2 (Minichromosome maintenance 2)
- spn-A (spindle A)
- vilya (vilya)
- RPA1 (Replication protein A1)
- narya (narya)
- Psf1 (Partner of Sld Five 1)
- Act5C (Actin 5C)
- Top1 (Topoisomerase 1)
- Cap-G (Chromosome associated protein G)
- timeout (timeout)
- Ctf4 (Chromosome transmission fidelity 4)
- Rad9 (Rad9)
- Sld5 (Sld5)
- Kdm5 (Lysine demethylase 5)
- Cap-D2 (CAP-D2 condensin subunit)
- Cap-D3 (Chromosome associated protein D3)
- CG12659 (uncharacterized protein)
- Arp5 (Actin-related protein 5)
- PCNA (Proliferating cell nuclear antigen)
- Mcm6 (Minichromosome maintenance 6)
- Orc1 (Origin recognition complex subunit 1)
- Orc6 (Origin recognition complex subunit 6)
- vtd (verthandi)
- Sumo (Small ubiquitin like modifier)
- CG14220 (uncharacterized protein)
- c(3)G (crossover suppressor on 3 of Gowen)
- HDAC1 (Histone deacetylase 1)
- slx1 (nuclease slx1)
- RPA3 (Replication protein A3)
- PolA2 (DNA polymerase alpha subunit 2)
- Hus1-like (Hus1-like)
- Arp8 (Actin-related protein 8)
- Orc2 (Origin recognition complex subunit 2)
- CG14803 (uncharacterized protein)
- CG7457 (uncharacterized protein)
- ms(3)K81 (male sterile (3) K81)
- Sap130 (Sin3A-associated protein 130)
- solo (sisters on the loose)
- Ino80 (INO80 complex subunit)
- dom (domino)
- Rif1 (Rap1 interacting factor 1)
- BigH1 (Histone H1 variant BigH1)
- CG10336 (uncharacterized protein)
- Cdc45 (Cell division cycle 45)

Identifier: GO:0000228
Parent terms: is a chromosome; part of nuclear lumen
Child terms with annotated genes: condensed nuclear chromosome (28); GINS complex (4); Swr1 complex (14); nuclear origin of replication recognition complex (6); epsilon DNA polymerase complex (4); nucleolar chromatin (1); Ino80 complex (13); Slx1-Slx4 complex (2); Set3 complex (1); nuclear replication fork (22); Rpd3L-Expanded complex (1); Sin3-type complex (12); CMG complex (11)
